Organism: Homo sapiens
Source: miEAA, NPInter mature

microRNAs (58):
hsa-miR-761, hsa-miR-675-3p, hsa-miR-1268a, hsa-miR-424-3p, hsa-miR-767-3p, hsa-miR-1255a, hsa-miR-514b-3p, hsa-miR-1255b-5p, hsa-miR-874-3p, hsa-miR-1260a, hsa-miR-330-3p, hsa-miR-1285-3p, hsa-miR-449b-3p, hsa-miR-525-3p, hsa-miR-513c-5p, hsa-miR-3153, hsa-miR-3065-3p, hsa-miR-1260b, hsa-miR-4270, hsa-miR-3132, hsa-miR-4271, hsa-miR-15b-3p, hsa-miR-644a, hsa-miR-612, hsa-miR-363-3p,
hsa-miR-1202, hsa-miR-485-3p, hsa-miR-3192-5p, hsa-miR-34a-3p, hsa-miR-939-5p, hsa-miR-1539, hsa-miR-512-3p, hsa-miR-511-5p, hsa-miR-520a-3p, hsa-miR-15a-3p, hsa-miR-195-3p, hsa-miR-449a, hsa-miR-3128, hsa-miR-4251, hsa-miR-4264, hsa-miR-3150a-3p, hsa-miR-196a-3p, hsa-miR-3170, hsa-miR-103a-2-5p, hsa-miR-497-3p, hsa-miR-587, hsa-miR-1197, hsa-miR-34c-3p, hsa-miR-188-3p, hsa-miR-107,
hsa-miR-3175, hsa-miR-608, hsa-miR-532-3p, hsa-miR-16-1-3p, hsa-miR-6838-5p, hsa-miR-4308, hsa-miR-4310, hsa-miR-665

microRNA set: GFAP
